Organism: Homo sapiens
Source: Enrichr library Jensen COMPARTMENTS
Set type: proteins located in a subcellular compartment
Resource: http://compartments.jensenlab.org/

Genes (66):
SLC2A1, NOS1, MLC1, LRP4, DLC1, FLOT2, CDH13, CDH1, P2RY12, KIF18A, HDAC6, SELE, FASLG, CAV2, PACSIN2, PLVAP, CLN3, ATP1A2, HTR2A, CAVIN3, F2R, LRRK2, KCNMA1, INSR, HCK,
MYOF, FLOT1, CAVIN2, SMPD2, JAK2, EHD2, CAV3, SCN5A, CBL, SCARB1, PTGIS, SRC, ATP1B1, POPDC1, TRPC4, CAV1, CDH15, CTNNA1, SPRED1, AKAP6, CORO1C, PTCH1, MAPK1, SLC6A3, CAVIN1,
MAPK3, TGFBR2, LRP8, RANGRF, HMOX1, BMPR2, EFNA5, IRS1, LIPE, ATP2B4, NOS3, SLC22A6, ATP1A1, ADCYAP1R1, CTNNB1, PTGS2

Gene set: Caveola
